Organism: Homo sapiens
Source: Gene Ontology annotations
Aspect: cellular component
Evidence codes: IEA electronic annotation

Genes annotated directly (2):
- AMIGO1 (adhesion molecule with Ig like domain 1): located in, IEA
- SLC17A8 (solute carrier family 17 member 8): located in, IEA

GO term: pericellular basket
Ramification of basket cell axon surrounding cell bodies, forming the characteristic pericellular baskets from which the cell class derives its name.
Identifier: GO:1990030
Synonyms: peri cellular basket; peri-cellular basket
Parent terms: is a cellular anatomical structure; part of axon
